# reduced tendon reflexes

Organism: Homo sapiens
Source: Harmonizome dataset HPO Gene-Disease Associations
Set type: phenotype
Association: gene-phenotype associations by mapping disease genes to disease phenotypes
Measurement: association by data aggregation

Diminution of tendon reflexes, which is an invariable sign of peripheral nerve disease. (Human Phenotype Ontology, HP_0001315)

Genes (279):
AARS1, ABCA1, ABCD3, ABHD12, ACO2, ACTA1, ADCY6, AIFM1, ALDH5A1, ALG1, ALG6, APOB, APTX, AR, ARSA, ASAH1, ATL3, ATM, ATP1A3, ATP7A, ATXN1, ATXN2, ATXN3, B3GALNT2, B3GNT1,
BAG3, BICD2, BIN1, BSND, C19orf12, CD59, CFL2, CHCHD10, CHMP2B, CLCNKA, CLCNKB, CNTN1, CNTNAP1, CNTNAP2, COASY, COL4A1, CPT1A, CRPPA, CRYAB, DARS2, DCAF8, DES, DKC1, DMD, DNAJB2,
DNASE1L3, DNM1L, DNM2, DNMT1, DST, DYNC1H1, DYSF, EGR2, ELOVL4, ELP1, ERCC1, ERCC2, ERCC5, ERCC6, FGD4, FHL1, FIG4, FKBP10, FKRP, FKTN, FLII, FLNC, FLVCR1, FMR1, FOXRED1,
FUS, FUZ, FXN, GAA, GAN, GARS1, GBE1, GDAP1, GJB1, GJB2, GJB6, GNB4, GOSR2, GRIA3, H19, HACD1, HDAC4, HK1, HRAS, HSD17B4, HSPB1, HSPB3, HSPB8, HSPG2, IGF2,
IGHMBP2, INF2, ITGA7, JAG1, KARS1, KCND3, KCNQ1OT1, KIF1A, KIF1B, KRAS, LAMA2, LAMB2, LARGE1, LDB3, LIFR, LITAF, LMNA, LPIN1, LRSAM1, LYST, MAMLD1, MED25, MEGF10, MFN2, MGME1,
MPV17, MPZ, MRE11, MT-ATP8, MT-CO1, MT-CO2, MT-CO3, MT-ND1, MT-ND4, MT-ND5, MT-ND6, MT-TF, MT-TH, MT-TL1, MT-TQ, MT-TS1, MT-TS2, MT-TW, MTM1, MTPAP, MTRFR, MTTP, MYH14, MYL2, MYOT,
NDRG1, NDUFA1, NDUFA11, NDUFAF1, NDUFAF2, NDUFAF3, NDUFAF4, NDUFAF5, NDUFB3, NDUFB9, NDUFS1, NDUFS2, NDUFS3, NDUFS4, NDUFS6, NDUFV1, NDUFV2, NEB, NEFL, NUBPL, OCRL, OPA1, ORAI1, PDSS1, PEX1,
PEX10, PEX11B, PEX12, PEX13, PEX14, PEX16, PEX19, PEX2, PEX26, PEX3, PEX5, PEX6, PHYH, PIGN, PIK3R5, PLA2G6, PLEKHG5, PLP1, PMM2, PMP22, PNKP, PNPLA2, PNPLA6, PNPT1, POLG,
POMGNT1, POMGNT2, POMK, POMT1, POMT2, PRICKLE2, PRNP, PRPS1, PRX, PSAP, RAB7A, RAI1, REEP1, RETREG1, RMND1, RMRP, RNF170, RRM2B, RTEL1, RUBCN, RXYLT1, RYR1, SACS, SAR1B, SBF1,
SBF2, SCN4A, SELENON, SEPTIN9, SETX, SHANK3, SIL1, SLC12A6, SLC25A19, SLC52A2, SLC52A3, SLC5A7, SMN1, SMPD1, SNAP29, SNIP1, SOX10, SPEG, SPG11, SPTLC1, ST3GAL5, STAC3, STIM1, SUCLA2, SZT2,
TBC1D24, TCAP, TECPR2, TERT, TGFB3, TINF2, TPI1, TPM2, TPM3, TRIM2, TRIM32, TRIM37, TRPV4, TSPYL1, TTPA, TTR, TUBA8, TWNK, TYMP, UBA1, VANGL1, VAPB, VPS13A, WDR81, WFS1,
WNK1, WWOX, XPA, ZC4H2

Link: http://compbio.charite.de/hpoweb/showterm?id=HP:0001315
